GO term: histone H3K27me2/H3K27me3 demethylase activity
Species: Danio rerio
Database: Gene Ontology annotations
Description: Catalysis of the removal of a methyl group from a tri- or a dimethyl-lysine residue at position 27 of the histone H3 protein. This is a dioxygenase reaction that is dependent on Fe(II) and 2-oxoglutarate.
Identifier: GO:0071558
Synonyms: histone H3-tri/di-methyl-lysine-27 demethylase activity
Parent terms: is a 2-oxoglutarate-dependent dioxygenase activity; is a histone H3 demethylase activity
Aspect: molecular function
Evidence codes: IBA biological aspect of ancestor; IDA direct assay; IEA electronic annotation; ISS sequence or structural similarity

Genes annotated directly (7):
- kdm6a (lysine demethylase 6A): enables, IEA; IBA
- kdm6al (lysine (K)-specific demethylase 6A, like): enables, IEA; IBA
- kdm6ba (lysine demethylase 6Ba): enables, IEA; IBA
- kdm6bb (lysine demethylase 6B b): enables, IDA PMID:29378332; IEA; IBA
- kdm7aa (lysine demethylase 7A a): enables, IDA PMID:20194436; ISS; IEA
- kdm7ab (lysine demethylase 7A b): enables, IDA PMID:20194436; ISS; IEA
- phf8 (PHD finger protein 8): enables, ISS
